# developmental and epileptic encephalopathy 42A

Organism: Homo sapiens
Source: Rat Genome Database disease ontology annotations
Evidence codes: IAGP association of genotype and phenotype

A developmental and epileptic encephalopathy characterized by onset of seizures in the first hours or days of life and global developmental delay with severely impaired intellectual development that has material basis in heterozygous mutation in the CACNA1A gene on chromosome 19p13.

Genes annotated directly (2):
- CACNA1C (calcium voltage-gated channel subunit alpha1 C): IAGP from ClinVar PMID:25741868
- CACNA1A (calcium voltage-gated channel subunit alpha1 A): IAGP from ClinVar; IAGP from OMIM; IAGP from ClinVar PMID:10024348; 55 more

Identifier: DOID:0080454
Synonyms: CACNA1A-related complex neurodevelopmental disorder; DEE42; DEE42A; developmental and epileptic encephalopathy 42; early infantile epileptic encephalopathy 42; early infantile epileptic encephalopathy 42A
Parent terms: is a early infantile epileptic encephalopathy; is a autosomal dominant disease; is a developmental and epileptic encephalopathy
